Relations of Homo sapiens EMILIN1 in MSigDB transcription factor motif sets, through Pathway Commons

EMILIN1 has its expression controlled by CDC5L; CUX1; GTF2A1; GTF2A2; ITGAL; MAZ; NF1; NR3C1; PAX4; PGR.